# THIAMINE

Organism: Homo sapiens
Source: Probes & Drugs

Targets (11):
- ACHE (acetylcholinesterase (Yt blood group)): cofactor
- AMPC: biochemical pActivity 5.1
- CA1 (carbonic anhydrase 1): biochemical pActivity 6.42
- CA2 (carbonic anhydrase 2): biochemical pActivity 7.07
- CA6 (carbonic anhydrase 6): biochemical pActivity 7.21
- FBXO3 (F-box protein 3): biochemical pActivity 5.1
- HSP90AA1 (heat shock protein 90 alpha family class A member 1): biochemical pActivity 4.9
- TGR: biochemical pActivity 4.3
- THIB: biochemical pActivity 8.42
- THIT: biochemical pActivity 7.87
- TPK1 (thiamin pyrophosphokinase 1): substrate
